GO0042574 retinal metabolic process
Mus musculus, miEAA, miRWalk GO mature

microRNAs (2):
- mmu-let-7b-5p
- mmu-miR-136-5p
